PMC7018500 F1
Homo sapiens, Enrichr library PFOCR Pathways 2023

Study: PMC7018500
Set type: genes read from a pathway figure of a published paper
Resource: https://pfocr.wikipathways.org/

Genes (15):
- AK1 (adenylate kinase 1)
- CGAS (cyclic GMP-AMP synthase)
- IRF3 (interferon regulatory factor 3)
- IRF7 (interferon regulatory factor 7)
- IRF9 (interferon regulatory factor 9)
- JAK1 (Janus kinase 1)
- MAK (male germ cell associated kinase)
- MYD88 (MYD88 innate immune signal transduction adaptor)
- STAT1 (signal transducer and activator of transcription 1)
- STAT2 (signal transducer and activator of transcription 2)
- TLR2 (toll like receptor 2)
- TLR3 (toll like receptor 3)
- TLR9 (toll like receptor 9)
- TRAF3 (TNF receptor associated factor 3)
- TYK2 (tyrosine kinase 2)
